vacuolar acidification
Homo sapiens, Harmonizome dataset GO Biological Process Annotations 2025

Any process that reduces the pH of the vacuole, measured by the concentration of the hydrogen ion. (Gene Ontology, GO_0007035)

Link: http://amigo.geneontology.org/amigo/term/GO:0007035
Set type: biological process
Association: gene-biological process associations from curated gene annotations
Measurement: association by literature curation

Genes (32):
- ATP6AP1 (ATPase H+ transporting accessory protein 1)
- ATP6AP2 (ATPase H+ transporting accessory protein 2)
- ATP6V0A1 (ATPase H+ transporting V0 subunit a1)
- ATP6V0A2 (ATPase H+ transporting V0 subunit a2)
- ATP6V0A4 (ATPase H+ transporting V0 subunit a4)
- ATP6V0B (ATPase H+ transporting V0 subunit b)
- ATP6V0C (ATPase H+ transporting V0 subunit c)
- ATP6V0D1 (ATPase H+ transporting V0 subunit d1)
- ATP6V0D2 (ATPase H+ transporting V0 subunit d2)
- ATP6V0E1 (ATPase H+ transporting V0 subunit e1)
- ATP6V0E2 (ATPase H+ transporting V0 subunit e2)
- ATP6V1A (ATPase H+ transporting V1 subunit A)
- ATP6V1B1 (ATPase H+ transporting V1 subunit B1)
- ATP6V1B2 (ATPase H+ transporting V1 subunit B2)
- ATP6V1D (ATPase H+ transporting V1 subunit D)
- ATP6V1F (ATPase H+ transporting V1 subunit F)
- ATP6V1H (ATPase H+ transporting V1 subunit H)
- CLN3 (CLN3 lysosomal/endosomal transmembrane protein, battenin)
- CLN5 (CLN5 lysosomal BMP synthase)
- CLN6 (CLN6 transmembrane ER protein)
- DMXL1 (Dmx like 1)
- DMXL2 (Dmx like 2)
- GRN (granulin precursor)
- LAMP1 (lysosome associated membrane protein 1)
- LAMP2 (lysosome associated membrane protein 2)
- PPT1 (palmitoyl-protein thioesterase 1)
- RNASEK (ribonuclease K)
- SLC11A1 (solute carrier family 11 member 1)
- TCIRG1 (T cell immune regulator 1, ATPase H+ transporting V0 subunit a3)
- TMEM9 (transmembrane protein 9)
- VMA12 (vacuolar ATPase assembly factor VMA12)
- VMA22 (vacuolar ATPase assembly factor VMA22)
